Organism: Homo sapiens
Source: Harmonizome dataset Phosphosite Textmining Biological Term Annotations
Set type: biological term
Association: protein-biological term associations by occurrence of biological term in abstracts of publications describing phosphosite on protein
Measurement: association by text-mining

Genes (69):
PPP1CA, ASCL1, SMAD4, SRC, CDKN1B, STRAP, DLX5, STAT1, BMP15, JUN, SMAD5, STAMBP, SMAD1, SMAD3, ENG, TCP1, CAV2, AKT1, STAT3, PRKCD, GTF2I, ABL1, SMAD2, CDK2, SNAI2,
RPS6KB1, CDKN1A, ESPL1, SKI, KLF10, CAMK2A, ERBB2, USP4, PPP2CA, RPS6, EGFR, TGFBR3, GSK3B, SDC1, PTK2, MAPK8, MAPK9, NFKBIA, MAPK3, MET, PARD6A, SMAD7, DYNLRB1, CDC27, TDP2,
TP53, FLI1, MAPK1, CCND1, RB1, RNF11, MAPK14, DTL, RANBP3, TGFBR2, H3C1, PCBP1, TP63, TGFBR1, RELA, NEDD4L, MYH9, IDO1, PTK2B

Gene set: transforming-growth-factor-beta
